microRNA set: AC007559.1
Species: Homo sapiens
Database: miEAA, NPInter mature

microRNAs (10):
hsa-miR-23c, hsa-miR-193b-3p, hsa-miR-3681-3p, hsa-miR-23b-3p, hsa-miR-4676-3p, hsa-miR-3118, hsa-miR-130a-3p, hsa-miR-23a-3p, hsa-miR-532-3p, hsa-miR-216a-3p
